Set: pi3
Organism: Homo sapiens
Source: Harmonizome dataset GeneRIF Biological Term Annotations
Set type: biological term
Association: gene-biological term associations from literature-supported statements describing functions of genes
Measurement: association by literature curation
peptidase inhibitor 3, skin-derived. This gene encodes an elastase-specific inhibitor that functions as an antimicrobial peptide against Gram-positive and Gram-negative bacteria, and fungal pathogens. The protein contains a WAP-type four-disulfide core (WFDC) domain, and is thus a member of the WFDC domain family. Most WFDC gene members are localized to chromosome 20q12-q13 in two clusters: centromeric and telomeric. This gene belongs to the centromeric cluster. Expression of this gene is upgulated by bacterial lipopolysaccharides and cytokines. [provided by RefSeq, Oct 2014] (NCBI Entrez Gene Database, 5266)

Genes (136):
ABCA1, ACTN1, AGAP2, AKT1, AKT2, AKT3, ALOX5AP, ALS2, AMBP, APPL1, AR, ASPH, ATF1, ATG14, BAD, BMP2, CAV1, CCL2, CCN2, CD14, CD274, CD40, CD44, CDCP1, CDKN1A,
CEBPA, COL1A2, CTNNB1, CTSB, CXCR4, DRD2, EDN3, EGF, EGFR, EPHA8, EPO, ERBB2, ERBB3, ETV6, F2, FLT4, GAB2, GAS6, GIPC1, GJA1, GNAQ, HAMP, HBEGF, HGF, HIF1A,
HRAS, HSPA4, HSPB1, IFNG, IGF1, IGF2, IL31RA, IL7, INHBA, IRS2, ITGA2B, ITGA5, ITGA6, ITGAV, ITGB1, ITGB3, ITGB6, JAK2, KDR, LEP, MAP3K5, MAPK1, MAPK14, MAPK3, MAPK8,
MET, MIR10A, MIR491, MMP9, MTOR, MXD1, MYC, NFKB1, NOS3, NOTCH1, NR1H2, NR1H3, NRG1, NTS, P2RY12, PDGFD, PDGFRB, PGF, PI3, PIK3C3, PIK3CA, PIK3CD, PIK3CG, PIK3R1, PLAU,
PLCG1, PPP1R1B, PREX2, PRKCA, PRKCB, PRL, PTEN, PTK2, PTK2B, PTPN11, RAC1, RAP1A, RELA, RELN, RPTOR, S1PR1, SCARB1, SERPINE1, SGK1, SLC2A1, SMG1, SNAI2, SOD1, SPP1, SRC,
SYK, TFR2, TIAM1, TIMP1, TNF, TNFSF10, TP63, TSC2, TXNIP, TYRP1, VTN
